Disease: contact dermatitis
Species: Xenopus tropicalis
Database: Alliance of Genome Resources disease annotations
Description: A type of acute or chronic skin reaction in which sensitivity is manifested by reactivity to materials or substances coming in contact with the skin. It may involve allergic or non-allergic mechanisms.
Identifier: DOID:2773
Synonyms: contact dermatitides; contact dermatitis/eczema; Contact Eczema; contact hypersensitivities; Contact Hypersensitivity; Contact Sensitivities
Parent terms: is a dermatitis; is a Eczematous Skin Diseases
Child terms with annotated genes: allergic contact dermatitis (96); occupational dermatitis (1)
Evidence codes: IEA electronic annotation

Associated genes (12):
- dock8 (dedicator of cytokinesis 8): implicated via orthology, IEA based on DOCK8 (Hsa)
- LOC105948365 (uncharacterized LOC105948365): implicated via orthology, IEA based on IL4R (Hsa)
- LOC100494615 (ovomucoid): implicated via orthology, IEA based on SPINK5 (Hsa)
- il18 (interleukin 18 gene 1): implicated via orthology, IEA based on IL18 (Hsa)
- xrcc1 (X-ray repair complementing defective repair in Chinese hamster cells 1): implicated via orthology, IEA based on XRCC1 (Hsa)
- cd80 (CD80 molecule): implicated via orthology, IEA based on CD80 (Hsa)
- LOC101732468 (hepatitis A virus cellular receptor 1 homolog): implicated via orthology, IEA based on HAVCR2 (Hsa)
- LOC100496716 (interleukin-18): implicated via orthology, IEA based on IL18 (Hsa)
- stat4 (signal transducer and activator of transcription 4): implicated via orthology, IEA based on STAT4 (Hsa)
- pcdh1 (protocadherin 1): implicated via orthology, IEA based on PCDH1 (Hsa)
- LOC100488536 (hepatitis A virus cellular receptor 1 homolog): implicated via orthology, IEA based on HAVCR2 (Hsa)
- il4r (interleukin 4 receptor): implicated via orthology, IEA based on IL4R (Hsa)

Further genes annotated to more specific terms (87):
- adam17 (ADAM metallopeptidase domain 17)
- apoc1 (apolipoprotein C-I)
- apoe (apolipoprotein E)
- bdnf (brain-derived neurotrophic factor)
- c3 (complement C3)
- casp1 (caspase 1)
- casp10 (caspase 10)
- casp8 (caspase 8)
- ccl20 (C-C motif chemokine ligand 20)
- ccl20.2 (C-C motif chemokine 20 gene 2)
- ccl20a (C-C motif chemokine 20)
- ccl27 (C-C motif chemokine ligand 27)
- ccr2 (chemokine (C-C motif) receptor 2)
- cd40 (CD40 molecule, TNF receptor superfamily member 5)
- cldn1 (claudin 1)
- cldn23 (claudin 23)
- col6a6 (collagen, type VI, alpha 6)
- ctla4 (cytotoxic T-lymphocyte associated protein 4)
- ctse (cathepsin E)
- ctsg (cathepsin G)
- f2 (coagulation factor II, thrombin)
- fcgr1 (Fc receptor, IgG, high affinity I)
- fcrla (high affinity immunoglobulin gamma Fc receptor I)
- fcrlb (Fc receptor like B)
- gstm1 (glutathione S-transferase mu 1)
- gstt1 (glutathione S-transferase theta 1)
- havcr1 (hepatitis A virus cellular receptor 1)
- hnmt (histamine N-methyltransferase)
- ifng (interferon gamma)
- il13ra1 (interleukin 13 receptor subunit alpha 1)
- il13ra2 (interleukin 13 receptor subunit alpha 2)
- il18bp (interleukin 18 binding protein)
- il21r (interleukin 21 receptor)
- kdr (kinase insert domain receptor)
- kdrl (kinase insert domain receptor like)
- LOC100485927 (toll-like receptor 2 type-2)
- LOC100489735 (matrix metalloproteinase-18)
- LOC100490385 (glutathione S-transferase P 1)
- LOC100491214 (matrix metalloproteinase-18)
- LOC100491547 (matrix metalloproteinase-18)
- LOC100491968 (complement C3)
- LOC100492134 (complement C3)
- LOC100492966 (A.superbus venom factor 1)
- LOC100494132 (Fc receptor-like protein 6)
- LOC100494460 (Fc receptor-like protein 2)
- LOC100495962 (toll-like receptor 8)
- LOC100497762 (complement C3)
- LOC100497914 (complement C3)
- LOC101730710 (glutathione S-transferase P 1)
- LOC101734099 (complement C3)
- LOC105947414 (adapter protein CIKS)
- LOC108646250 (complement C3)
- LOC116406716 (transporter 2, ATP binding cassette subfamily B member)
- LOC116406858 (high affinity immunoglobulin gamma Fc receptor I-like)
- LOC116406860 (Fc receptor-like protein 3)
- mbl2 (mannose binding lectin 2)
- mmp9.2 (matrix metallopeptidase 9 gene 2)
- ms4a1 (membrane spanning 4-domains A1)
- nfkbia (NFKB inhibitor alpha)
- nfkbiz (NFKB inhibitor zeta)
- ngf (nerve growth factor)
- ngfr (nerve growth factor receptor)
- nod1 (nucleotide binding oligomerization domain containing 1)
- npsr1 (neuropeptide S receptor 1)
- nr1i2 (nuclear receptor subfamily 1 group I member 2)
- ntrk1 (neurotrophic receptor tyrosine kinase 1)
- relb (v-rel avian reticuloendotheliosis viral oncogene homolog B)
- sell (selectin L)
- selp (selectin P)
- shoc2 (SHOC2 leucine-rich repeat scaffold protein)
- stat6 (signal transducer and activator of transcription 6)
- tap2 (transporter 2, ATP-binding cassette, sub-family B (MDR/TAP))
- tgfb1 (transforming growth factor beta 1)
- timd4 (T cell immunoglobulin and mucin domain containing 4)
- tlr2 (toll like receptor 2)
- tlr7 (toll like receptor 7)
- tlr8 (toll like receptor 8)
- tmem79 (transmembrane protein 79)
- tnf (tumor necrosis factor)
- tnfaip6 (TNF alpha induced protein 6)
- trpv3 (transient receptor potential cation channel, subfamily V, member 3)
- vdr (vitamin D receptor)
- vegfa (vascular endothelial growth factor A)
- vegfb (vascular endothelial growth factor B)
- wasl (WASP like actin nucleation promoting factor)
- XB22062350 (provisional ortholog of N-acetyltransferase 2)
- XB5960289 (provisional ortholog of Fc receptor like 4)
